cytokine receptor activity
Mus musculus, Gene Ontology annotations

Combining with a cytokine and transmitting the signal from one side of the membrane to the other to initiate a change in cell activity.

Identifier: GO:0004896
Parent terms: is a transmembrane signaling receptor activity; is a immune receptor activity
Child terms with annotated genes: interleukin-33 receptor activity (2); ciliary neurotrophic factor receptor activity (4); erythropoietin receptor activity (1); granulocyte colony-stimulating factor receptor activity (1); growth hormone receptor activity (1); interferon receptor activity (4); interleukin-1 receptor activity (7); interleukin-2 receptor activity (2); interleukin-3 receptor activity (1); interleukin-4 receptor activity (1); interleukin-5 receptor activity (1); interleukin-6 receptor activity (2); interleukin-7 receptor activity (1); interleukin-9 receptor activity (1); interleukin-10 receptor activity (2); interleukin-11 receptor activity (5); oncostatin-M receptor activity (3); prolactin receptor activity (2); chemokine receptor activity (42); glial cell-derived neurotrophic factor receptor activity (5); interleukin-13 receptor activity (2); interleukin-12 receptor activity (2); interleukin-17 receptor activity (7); leptin receptor activity (1); thrombopoietin receptor activity (1); interleukin-18 receptor activity (2); interleukin-15 receptor activity (3); interleukin-16 receptor activity (1); interleukin-22 receptor activity (2); interleukin-23 receptor activity (2)
Aspect: molecular function
Evidence codes: IBA biological aspect of ancestor; IDA direct assay; IEA electronic annotation; IMP mutant phenotype; ISO sequence orthology; ISS sequence or structural similarity

Genes annotated directly (15):
- Cd44 (CD44 antigen): contributes to, IDA PMID:17045821; IBA; ISO
- Cd74 (CD74 antigen (invariant polypeptide of major histocompatibility complex, class II antigen-associated)): enables, IMP PMID:12782713; IBA; IEA; ISO
- Crlf2 (cytokine receptor-like factor 2): enables, ISO
- Cx3cr1 (C-X3-C motif chemokine receptor 1): enables, IMP PMID:18971423
- Flt3 (FMS-like tyrosine kinase 3): enables, IMP PMID:18469816
- Ifnlr1 (interferon lambda receptor 1): enables, IBA; ISO PMID:12483210
- Il13ra2 (interleukin 13 receptor, alpha 2): enables, IEA; IBA; ISO
- Il17rb (interleukin 17 receptor B): enables, ISS PMID:10815801
- Il1rl2 (interleukin 1 receptor-like 2): enables, ISS PMID:10882729
- Il20rb (interleukin 20 receptor beta): enables, IBA; IEA; ISO
- Il21r (interleukin 21 receptor): enables, IDA PMID:11081504; IEA; IBA; ISO PMID:11016959
- Il22ra1 (interleukin 22 receptor, alpha 1): enables, IBA; IEA
- Il31ra (interleukin 31 receptor A): enables, IBA; IEA; ISO; ISO PMID:11877449
- Il6st (interleukin 6 signal transducer): contributes to, ISO | enables, IEA; ISS (part of plasma membrane signaling receptor complex); IBA; ISO
- Lifr (LIF receptor alpha): contributes to, ISO | enables, IEA; ISS (part of plasma membrane signaling receptor complex); IBA; ISO

Genes annotated directly: enables, IBA (6):
- Il12rb1 (interleukin 12 receptor, beta 1)
- F3 (coagulation factor III, tissue factor)
- Il20ra (interleukin 20 receptor, alpha)
- Crlf1 (cytokine receptor-like factor 1)
- Il22ra2 (interleukin 22 receptor, alpha 2)
- Ifngr2 (interferon gamma receptor 2)

Genes annotated directly: enables, IEA; IBA (10):
- Csf2rb (colony stimulating factor 2 receptor, beta, low-affinity (granulocyte-macrophage))
- Csf2rb2 (colony stimulating factor 2 receptor, beta 2, low-affinity (granulocyte-macrophage))
- Csf3r (colony stimulating factor 3 receptor)
- Ifngr1 (interferon gamma receptor 1)
- Il12rb2 (interleukin 12 receptor, beta 2)
- Il13ra1 (interleukin 13 receptor, alpha 1)
- Il2rg (interleukin 2 receptor, gamma chain)
- Il5ra (interleukin 5 receptor, alpha)
- Lepr (leptin receptor)
- Osmr (oncostatin M receptor)

Genes annotated directly: enables, IEA; ISO (6):
Il7r Ebi3 Fzd4 Cntfr Il6ra Il23r

Genes annotated directly: enables, IEA (12):
Il4ra Il3ra Prlr Csf2ra Il11ra2 Il2rb Mpl Epor Il12b Ghr Il9r Il11ra1

Further genes annotated to more specific terms (65):
Ackr1 Ackr2 Ackr3 Ackr4 Ccr1 Ccr10 Ccr1l1 Ccr2 Ccr3 Ccr4 Ccr5 Ccr6 Ccr7 Ccr8 Ccr9 Ccrl2 Cd4 Cxcr1 Cxcr2 Cxcr3 Cxcr4 Cxcr5 Cxcr6 Gfra1 Gfra2
Gfra3 Gfra4 Gfral Gpr25 Gpr35 Gpr75 Ifnar1 Ifnar2 Il10ra Il10rb Il15ra Il17ra Il17rc Il17rd Il17re Il18r1 Il18rap Il1r1 Il1r2 Il1rap Il1rapl2 Il1rl1 Il27ra Il2ra Mas1
Mrgpra2a Mrgpra3 Mrgpra4 Mrgpra5 Mrgpra8 Mrgpra9 Mrgprb1 Mrgprb2 Mrgprb3 Mrgprb4 Mrgprb5 Mrgprb8 Mrgprx1 Mrgprx2 Xcr1
